PD140129
Homo sapiens, Probes & Drugs

Targets (7):
- CTSB (cathepsin B): covalent; biochemical pActivity 7.34
- CTSS (cathepsin S): covalent; biochemical pActivity 6.33
- CTSK (cathepsin K): covalent; biochemical pActivity 5.94
- CTSV (cathepsin V): covalent; biochemical pActivity 5.48
- CTSF (cathepsin F): covalent; biochemical pActivity 5.23
- CTSL (cathepsin L): covalent; biochemical pActivity 5.9
- CTSC (cathepsin C): covalent; biochemical pActivity 5.76
